Organism: Homo sapiens
Source: Harmonizome dataset PFOCR Pathway Figure Associations 2023
Set type: pathway

Genes (34):
- ABCE1 (ATP binding cassette subfamily E member 1)
- ACP3 (acid phosphatase 3)
- ACSS1 (acyl-CoA synthetase short chain family member 1)
- AHRR (aryl hydrocarbon receptor repressor)
- AKT2 (AKT serine/threonine kinase 2)
- AMOT (angiomotin)
- APC (APC regulator of Wnt signaling pathway)
- ASB2 (ankyrin repeat and SOCS box containing 2)
- CCN1 (cellular communication network factor 1)
- CDH10 (cadherin 10)
- CXCL2 (C-X-C motif chemokine ligand 2)
- DMC1 (DNA meiotic recombinase 1)
- HTT (huntingtin)
- IKBKG (inhibitor of nuclear factor kappa B kinase regulatory subunit gamma)
- KLB (klotho beta)
- MAPKAPK2 (MAPK activated protein kinase 2)
- MMP8 (matrix metallopeptidase 8)
- NCAM2 (neural cell adhesion molecule 2)
- NFKB1 (nuclear factor kappa B subunit 1)
- NRXN1 (neurexin 1)
- OSCAR (osteoclast associated Ig-like receptor)
- PER2 (period circadian regulator 2)
- PPBP (pro-platelet basic protein)
- RARA (retinoic acid receptor alpha)
- RBM14 (RNA binding motif protein 14)
- RBP1 (retinol binding protein 1)
- SERPINB2 (serpin family B member 2)
- SLA (Src like adaptor)
- SOX6 (SRY-box transcription factor 6)
- SP1 (Sp1 transcription factor)
- SRF (serum response factor)
- SYCP1 (synaptonemal complex protein 1)
- TWSG1 (twisted gastrulation BMP signaling modulator 1)
- XIAP (X-linked inhibitor of apoptosis)

Gene list: PMC3091753__F3
Representative genes that responded to [BF/S+L/Ep] treatment (Pathway Figure Optical Character Recognition, )
Study: PMC3091753
Link: https://pfocr.wikipathways.org/figures/PMC3091753__F3.html
